Organism: Homo sapiens
Source: TransmiR v3, ChIP-seq

Level 1: binding at a predicted promoter (65):
hsa-mir-4757, hsa-mir-486-1, hsa-mir-2467, hsa-mir-335, hsa-mir-4751, hsa-mir-1227, hsa-mir-23b, hsa-mir-6842, hsa-let-7i, hsa-mir-4520-2, hsa-mir-5047, hsa-mir-340, hsa-mir-12130, hsa-mir-10396a, hsa-mir-3939, hsa-mir-5687, hsa-mir-4434, hsa-mir-3913-2, hsa-mir-6081, hsa-mir-4793, hsa-mir-6516, hsa-mir-6728, hsa-mir-1289-1, hsa-mir-10397, hsa-mir-6787,
hsa-mir-3648-2, hsa-mir-4730, hsa-mir-3912, hsa-mir-3064, hsa-mir-6859-2, hsa-mir-3680-2, hsa-mir-12122, hsa-mir-1538, hsa-mir-4633, hsa-mir-618, hsa-mir-4477a, hsa-mir-128-1, hsa-mir-6789, hsa-mir-4678, hsa-mir-6752, hsa-mir-12136, hsa-mir-27b, hsa-mir-5696, hsa-mir-626, hsa-mir-548b, hsa-mir-548f-3, hsa-mir-617, hsa-mir-8055, hsa-mir-3913-1, hsa-mir-933,
hsa-mir-8078, hsa-mir-3921, hsa-mir-4485, hsa-mir-4785, hsa-mir-1302-10, hsa-mir-7-3, hsa-mir-4440, hsa-mir-26a-1, hsa-mir-6835, hsa-mir-1302-9, hsa-mir-24-1, hsa-mir-153-1, hsa-mir-7161, hsa-mir-4441, hsa-mir-1302-3

Level 2: binding at a promoter supported by high-throughput data (85):
hsa-mir-8086, hsa-mir-3654, hsa-mir-30c-1, hsa-mir-630, hsa-mir-586, hsa-mir-4651, hsa-mir-3121, hsa-mir-6866, hsa-mir-4774, hsa-mir-6766, hsa-mir-4263, hsa-mir-3614, hsa-mir-4771-2, hsa-mir-640, hsa-mir-6812, hsa-mir-2909, hsa-mir-499a, hsa-mir-4659a, hsa-mir-4707, hsa-mir-3115, hsa-mir-1914, hsa-mir-2278, hsa-mir-4639, hsa-mir-1292, hsa-mir-624,
hsa-mir-4642, hsa-mir-4755, hsa-mir-3146, hsa-mir-3651, hsa-mir-3662, hsa-mir-762, hsa-mir-877, hsa-mir-647, hsa-mir-491, hsa-mir-558, hsa-mir-30e, hsa-mir-3936, hsa-mir-5006, hsa-mir-4786, hsa-mir-4470, hsa-mir-593, hsa-mir-1253, hsa-mir-578, hsa-mir-5089, hsa-mir-4727, hsa-mir-5094, hsa-mir-4503, hsa-mir-3192, hsa-mir-4779, hsa-mir-6512,
hsa-mir-588, hsa-mir-7111, hsa-mir-5001, hsa-mir-320a, hsa-mir-4498, hsa-mir-4804, hsa-mir-3150a, hsa-mir-5000, hsa-mir-2277, hsa-mir-1322, hsa-mir-3680-1, hsa-mir-6862-1, hsa-mir-4782, hsa-mir-609, hsa-mir-4515, hsa-mir-1278, hsa-mir-4438, hsa-mir-5009, hsa-mir-1539, hsa-mir-4738, hsa-mir-5581, hsa-mir-3942, hsa-mir-103a-2, hsa-mir-30d, hsa-mir-562,
hsa-mir-548ar, hsa-mir-6780a, hsa-mir-579, hsa-mir-4315-1, hsa-mir-636, hsa-mir-6859-3, hsa-mir-6862-2, hsa-mir-30b, hsa-mir-591, hsa-mir-4644

Transcription factor: ZNF883 (zinc finger protein 883)
